# immunodeficiency-centromeric instability-facial anomalies syndrome 4

Organism: Mus musculus
Source: Alliance of Genome Resources disease annotations
Evidence codes: IEA electronic annotation

An immunodeficiency-centromeric instability-facial anomalies syndrome characterized by autosomal recessive inheritance, recurrent infections in childhood and variable dysmorphic facial features that has material basis in homozygous or compound heterozygous mutation in the HELLS gene on chromosome 10q23.

Associated genes (1):
- Hells (helicase, lymphoid specific): implicated via orthology, IEA based on HELLS (Hsa)

Identifier: DOID:0090011
Synonyms: HELLS-RELATED CONDITION; ICF4; ICF syndrome 4
Parent terms: is a immunodeficiency-centromeric instability-facial anomalies syndrome
